Organism: Homo sapiens
Source: Probes & Drugs

Targets (7):
- PLA2G2A (phospholipase A2 group IIA): biochemical pActivity 4.28
- LTA4H (leukotriene A4 hydrolase): biochemical pActivity 4.89
- MAPT (microtubule associated protein tau): biochemical pActivity 4.9
- KDM4E (lysine demethylase 4E): biochemical pActivity 4.4
- HTR7 (5-hydroxytryptamine receptor 7): biochemical pActivity 6.59
- TRPM8 (transient receptor potential cation channel subfamily M member 8): blocker; cellular pActivity 6.32
- HTR6 (5-hydroxytryptamine receptor 6): agonist; biochemical pActivity 6.96

Compound: PD047944
